Disease: hereditary folate malabsorption
Species: Drosophila melanogaster
Database: Alliance of Genome Resources disease annotations
Description: A vitamin metabolic disorder characterized by impaired intestinal folate absorption and impaired transport of folate into the central nervous system resulting in megaloblastic anemia, diarrhea, immune deficiency, infections, and neurologic deficits that has material basis in homozygous or compound heterozygous mutation in the SLC46A1 gene on chromosome 17q11.2.
Identifier: DOID:0111678
Synonyms: congenital defect of folate absorption; congenital folate malabsorption; folic acid transport defect; SLC46A1-RELATED CONDITION
Parent terms: is a vitamin metabolic disorder; is a autosomal recessive disease; is a folic acid deficiency anemia; is a Malabsorption Syndromes
Evidence codes: IEA electronic annotation

Associated genes (7):
- CG15553 (uncharacterized protein): implicated via orthology, IEA based on SLC46A1 (Hsa)
- CG8046 (uncharacterized protein): implicated via orthology, IEA based on SLC46A1 (Hsa)
- CG42514 (uncharacterized protein): implicated via orthology, IEA based on SLC46A1 (Hsa)
- CG30345 (uncharacterized protein): implicated via orthology, IEA based on SLC46A1 (Hsa)
- CG8008 (uncharacterized protein): implicated via orthology, IEA based on SLC46A1 (Hsa)
- CG30344 (uncharacterized protein): implicated via orthology, IEA based on SLC46A1 (Hsa)
- CG15890 (uncharacterized protein): implicated via orthology, IEA based on SLC46A1 (Hsa)
